VACCINE
Homo sapiens, Harmonizome dataset DGIdb Drug Targets 2026

Link: https://dgidb.org/results?searchType=drug&searchTerms=VACCINE
Set type: drug
Association: protein-drug associations by data aggregation and curation
Measurement: association by data aggregation

Genes (11):
- TICAM1 (TIR domain containing adaptor molecule 1)
- IL27 (interleukin 27)
- HP (haptoglobin)
- MLANA (melan-A)
- NPY (neuropeptide Y)
- PTPRC (protein tyrosine phosphatase receptor type C)
- EPCAM (epithelial cell adhesion molecule)
- TG (thyroglobulin)
- CSF2 (colony stimulating factor 2)
- PTGS2 (prostaglandin-endoperoxide synthase 2)
- FGFR1 (fibroblast growth factor receptor 1)
